Organism: Sus scrofa
Source: Gene Ontology annotations
Aspect: biological process
Evidence codes: IEA electronic annotation

Genes annotated directly (1):
- MAPK15 (mitogen-activated protein kinase 15): involved in, IEA

GO term: positive regulation of metaphase/anaphase transition of meiosis I
Any process that activates or increases the frequency, rate or extent of metaphase/anaphase transition of meiosis I.
Identifier: GO:1905188
Synonyms: positive regulation of meiosis I metaphase/anaphase transition
Parent terms: is a positive regulation of metaphase/anaphase transition of meiotic cell cycle; is a regulation of metaphase/anaphase transition of meiosis I
Regulates: positively regulates metaphase/anaphase transition of meiosis I
